Organism: Drosophila melanogaster
Source: Gene Ontology annotations
Aspect: cellular component
Evidence codes: IBA biological aspect of ancestor; IEA electronic annotation; ISS sequence or structural similarity

Genes annotated directly (4):
- CG5662 (uncharacterized protein): part of, ISS; IBA
- CG7639 (uncharacterized protein): part of, ISS; IBA
- CG8004 (uncharacterized protein): part of, IEA; ISS; IBA
- CG9393 (uncharacterized protein): part of, IEA; ISS; IBA

GO term: SAM complex
A large complex of the mitochondrial outer membrane that mediates sorting of some imported proteins to the outer membrane and their assembly in the membrane; functions after import of incoming proteins by the mitochondrial outer membrane translocase complex.
Identifier: GO:0001401
Synonyms: mitochondrial sorting and assembly machinery complex; TOB complex
Parent terms: is a mitochondrial outer membrane translocase complex
